Organism: Homo sapiens
Source: Harmonizome dataset GO Biological Process Annotations 2023
Set type: biological process
Association: gene-biological process associations from curated gene annotations
Measurement: association by literature curation

Genes (28):
- ADAM10 (ADAM metallopeptidase domain 10)
- ARNT2 (aryl hydrocarbon receptor nuclear translocator 2)
- BMP2 (bone morphogenetic protein 2)
- CHD7 (chromodomain helicase DNA binding protein 7)
- EGFL8 (EGF like domain multiple 8)
- ESRRB (estrogen related receptor beta)
- FGFR2 (fibroblast growth factor receptor 2)
- FLCN (folliculin)
- FOXD3 (forkhead box D3)
- FOXF1 (forkhead box F1)
- FUT8 (fucosyltransferase 8)
- HINFP (histone H4 transcription factor)
- IGF2 (insulin like growth factor 2)
- LIG4 (DNA ligase 4)
- MBNL1 (muscleblind like splicing regulator 1)
- MYH6 (myosin heavy chain 6)
- PDGFB (platelet derived growth factor subunit B)
- PKD1 (polycystin 1, transient receptor potential channel interacting)
- PKD2 (polycystin 2, transient receptor potential cation channel)
- PTPRR (protein tyrosine phosphatase receptor type R)
- SOX8 (SRY-box transcription factor 8)
- STIL (STIL centriolar assembly protein)
- TFEB (transcription factor EB)
- TGFB3 (transforming growth factor beta 3)
- TGFBR1 (transforming growth factor beta receptor 1)
- VEGFA (vascular endothelial growth factor A)
- WNT7B (Wnt family member 7B)
- ZNF568 (zinc finger protein 568)

Gene list: in utero embryonic development
The process whose specific outcome is the progression of the embryo in the uterus over time, from formation of the zygote in the oviduct, to birth. An example of this process is found in Mus musculus. (Gene Ontology, GO_0001701)
Link: http://amigo.geneontology.org/amigo/term/GO_0001701
